# Increased tendency to bruise

Organism: Homo sapiens
Source: Enrichr library DisGeNET
Set type: genes associated with a disease
Resource: https://www.disgenet.org

Genes (84):
- ABCC6 (ATP binding cassette subfamily C member 6)
- ADAMTS2 (ADAM metallopeptidase with thrombospondin type 1 motif 2)
- AIP (AHR interacting HSP90 co-chaperone)
- ANKRD26 (ankyrin repeat domain 26)
- ARMC5 (armadillo repeat containing 5)
- ATP7A (ATPase copper transporting alpha)
- ATP7B (ATPase copper transporting beta)
- ATRX (ATRX chromatin remodeler)
- BLOC1S3 (biogenesis of lysosomal organelles complex 1 subunit 3)
- C1R (complement C1r)
- C1S (complement C1s)
- CDH23 (cadherin related 23)
- CHST14 (carbohydrate sulfotransferase 14)
- COL1A1 (collagen type I alpha 1 chain)
- COL1A2 (collagen type I alpha 2 chain)
- COL3A1 (collagen type III alpha 1 chain)
- COL5A1 (collagen type V alpha 1 chain)
- COL5A2 (collagen type V alpha 2 chain)
- DTNBP1 (dystrobrevin binding protein 1)
- ENPP1 (ectonucleotide pyrophosphatase/phosphodiesterase 1)
- ETV6 (ETS variant transcription factor 6)
- F13A1 (coagulation factor XIII A chain)
- F13B (coagulation factor XIII B chain)
- F2 (coagulation factor II, thrombin)
- F5 (coagulation factor V)
- F7 (coagulation factor VII)
- F8 (coagulation factor VIII)
- FANCA (FA complementation group A)
- FANCC (FA complementation group C)
- FANCD2 (FA complementation group D2)
- FANCE (FA complementation group E)
- FBN1 (fibrillin 1)
- FKBP14 (FKBP prolyl isomerase 14)
- GATA1 (GATA binding protein 1)
- GATA2 (GATA binding protein 2)
- GBA1 (glucosylceramidase beta 1)
- GFI1B (growth factor independent 1B transcriptional repressor)
- GGCX (gamma-glutamyl carboxylase)
- GNAS (GNAS complex locus)
- GP1BA (glycoprotein Ib platelet subunit alpha)
- GP6 (glycoprotein VI platelet)
- HBA1 (hemoglobin subunit alpha 1)
- HBA2 (hemoglobin subunit alpha 2)
- HPS1 (HPS1 biogenesis of lysosomal organelles complex 3 subunit 1)
- HPS5 (HPS5 biogenesis of lysosomal organelles complex 2 subunit 2)
- ITGA2 (integrin subunit alpha 2)
- ITGA2B (integrin subunit alpha 2b)
- ITGB3 (integrin subunit beta 3)
- JAK2 (Janus kinase 2)
- KRT14 (keratin 14)
- KRT5 (keratin 5)
- LYST (lysosomal trafficking regulator)
- MASTL (microtubule associated serine/threonine kinase like)
- MPL (MPL proto-oncogene, thrombopoietin receptor)
- MYH9 (myosin heavy chain 9)
- NBEAL2 (neurobeachin like 2)
- NFIX (nuclear factor I X)
- P2RX1 (purinergic receptor P2X 1)
- P2RY12 (purinergic receptor P2Y12)
- PDE11A (phosphodiesterase 11A)
- PLAU (plasminogen activator, urokinase)
- PLEC (plectin)
- PLOD1 (procollagen-lysine,2-oxoglutarate 5-dioxygenase 1)
- PLOD3 (procollagen-lysine,2-oxoglutarate 5-dioxygenase 3)
- PRDM5 (PR/SET domain 5)
- PRKACA (protein kinase cAMP-activated catalytic subunit alpha)
- PRKAR1A (protein kinase cAMP-dependent type I regulatory subunit alpha)
- RIN2 (Ras and Rab interactor 2)
- RUNX1 (RUNX family transcription factor 1)
- SCARB2 (scavenger receptor class B member 2)
- SERPINF2 (serpin family F member 2)
- SLC2A10 (solute carrier family 2 member 10)
- SLC39A13 (solute carrier family 39 member 13)
- SLFN14 (schlafen family member 14)
- SMAD3 (SMAD family member 3)
- TBXAS1 (thromboxane A synthase 1)
- TET2 (tet methylcytosine dioxygenase 2)
- TGFB2 (transforming growth factor beta 2)
- TNXB (tenascin XB)
- USP8 (ubiquitin specific peptidase 8)
- VWF (von Willebrand factor)
- WAS (WASP actin nucleation promoting factor)
- WIPF1 (WAS/WASL interacting protein family member 1)
- ZNF469 (zinc finger protein 469)
